Organism: Mus musculus
Source: Alliance of Genome Resources disease annotations
Evidence codes: IEA electronic annotation

Associated genes (5):
- Cd1d2 (CD1d2 antigen): marker via orthology, IEA based on CD1D (Hsa)
- Ctla4 (cytotoxic T-lymphocyte-associated protein 4): implicated via orthology, IEA based on CTLA4 (Hsa)
- Cd1d1 (CD1d1 antigen): marker via orthology, IEA based on CD1D (Hsa)
- Il5 (interleukin 5): marker via orthology, IEA based on IL5 (Hsa)
- Stat6 (signal transducer and activator of transcription 6): implicated via orthology, IEA based on STAT6 (Hsa)

Disease: urinary schistosomiasis
A schistosomiasis that involves parasitic infection of the urinary tract caused by a digenetic trematode Schistosoma haematobium causing cystitis, ureteritis, fibrosis of the bladder and haematuria, which can progress to bladder cancer.
Identifier: DOID:1394
Synonyms: bladder schistosomiasis; cystitis with bilharziasis; schistosoma haematobium; schistosoma hematobium infection; Schistosoma hematobium infectious disease; schistosomiasis due to schistosoma haematobium
Parent terms: is a urinary tract infection; is a schistosomiasis; is a bladder disease
